Mast cell, Bronchial vessel
Homo sapiens, CellMarker 2.0

Cell Ontology: CL:0000097
Papers: A molecular cell atlas of the human lung from single-cell RNA sequencing. Nature 2020 (PMID 33208946)
Tissue: Bronchial vessel
Condition: normal

Marker genes (3):
- CPA3 (carboxypeptidase A3): experiment (PMID 33208946)
- TPSAB1 (tryptase alpha/beta 1): experiment (PMID 33208946)
- MS4A2 (membrane spanning 4-domains A2): experiment (PMID 33208946)
